Organism: Homo sapiens
Source: DisGeNET, all sources
Class: Disease or Syndrome

Score below 0.1, mostly text-mined (6):
CALR, F5, HLA-DPB1, JAK2, PLG, ADA2

Disease: Livedo Reticularis
UMLS: C0085642
